Organism: Homo sapiens
Source: ChEA3 tissue library, innate immunity
Content: genes co-expressed with the factor in samples of this tissue

Co-expressed genes (300):
FEM1A, IBA57, FAM107A, RIC8B, SRGAP1, TMEM144, CEP41, DCD, LETM1, CIBAR1P2, SAG, CHST12, CPEB1, ZNF280B, SIX3, BTBD9, RP11-484L7.1, PGM5P2, CMB9-22P13.1, GOLGA6L2, MAB21L3, METTL21A, CTD-2062F14.2, DPP6, RP5-928E24.4,
COL8A1, KCNJ6, RP11-113I24.1, RPS6KA5, CRPPA, PLAG1, RP11-229P13.2, HNRNPA1P54, AC073065.3, RP11-350O14.18, EXPH5, ZNF462, SCRG1, AC006509.7, TMTC3, UBXN6, SCYL3, RP11-578F21.4, PRKAR2A, RP11-38O23.4, ZBTB25, NEUROD1, ARHGEF26, PPIAL4G, SPATA17,
RILPL1, RP1-321E8.5, OR9Q1, NAALADL2, SYT14, SENP5, ANK3, ARID5B, RP11-324H7.1, HLA-V, ZNF546, SPP2, POTEM, RBM22P2, RP11-24B13.2, NAP1L6P, NMD3, AC004386.4, ANKS1B, HEPACAM, ZBTB8B, GJD2, CFAP251, CDIN1, RPS3AP46,
CLDN11, PCDHA5, EEF1A1P31, GEMIN6, OSBPL6, PLA2R1, PRRT2, MGA, ZNF397, CNDP1, SLC24A2, ASB3, FGF8, SPINK9, CDH19, GABBR2, TBC1D8B, SLC13A5, AC008914.1, SLC35G5, RP11-290O12.1, NEK5, RP11-93O17.2, KDELR1, INPP5F,
RP11-354K4.1, CHST6, SHISA2, EYA1, CYP3A5, PCDHB1, RNF152, Z97634.3, WDR43, PIGR, KAT7, ZNF835, RAD54L2, ANXA8L1, GSDMB, DEPDC4, RP5-994D16.11, SHH, MS4A2, ZNF26, RIMS2, REXO1L1P, PLD5, AC008565.1, SLC35A3,
ZNF688, GDPGP1, ZC3H8, MARCKSL1P2, CA5A, ATAD3C, AC073055.2, ERBB3, DPPA4, SHOX, TOGARAM2, NHSL1, NPFFR1, PGBD4, PTPN14, PDE10A, ADAMTSL3, KCNH5, ETFBKMT, SKINT1L, SULT1B1, GOLGA6L6, AC074141.3, H4C15, MROH7,
RP11-358L22.2, KLHL34, FLRT2, GSTO2, KLK2, CCNI2, SLC3A1, MCF2L2, TTC19, RNF215, TMPRSS4, ZNF527, MRPS23, PDZD8, MYLK3, RPSAP48, CCBE1, RP11-451G4.2, VWDE, C2CD3, HOXB13, GCNT3, GDF7, LIX1, RNFT2,
ZBTB8A, RP11-344L13.1, FRK, FANCD2, SLC4A1, GUSBP3, RP11-814E24.1, KB-1980E6.2, SRRM4, ZNHIT1, OTOL1, UBTFL11, BMPR1B, KARS1P3, MECOM, SLC60A2P1, LIPH, GAGE2A, BPHL, CDC27P1, TTLL5, SCN2B, KLHL30, MINAR2, APOOL,
RP11-628J14.1, CATSPERD, SLC4A5, WDR31, ZNF891, FBXL18, DNASE1, RP11-503N18.5, MYO15A, CACNA1A, FAM90A11, HERC4, POTEC, ZNF829, IGSF9, VN2R3P, CNKSR3, AAK1, AC008132.13, AFG2A, NAV3, COMP, COL28A1, AC156455.2, PKP2,
SMAD2, RP11-325O24.5, TMEM266, CFAP54, CFAP92, DIP2C-AS1, EFNA5, SPIRE2, FOLH1, ACVR2B, FAM221A, ABCB10P4, OR4D7P, ZNF285, ZNF268, CTD-3020H12.3, GPLD1, SLC35E3, TRIML2, ZNF442, PTGR3, AC018696.1, GOLGA6L22, WFDC1, KSR2,
COG8, ABCB10P1, RIT1, ALG14, MGAT4C, KRT26, VSIG10, DEFB105A, HNRNPL, MC2R, MARVELD3, H2BC26, RP11-432M8.6, OR4K1, MTND1P23, DNAL1, RP11-111M22.2, PRSS27, UBE2D4, SLX4IP, NDUFV3, CTD-2521M24.4, GRAMD4P3, MANSC1, TIPE1,
RHD, RP11-529J17.3, TMEM45A, RASEF, SCIN, ZNF70, METTL8, MARVELD2, TRIM41, RP11-1223D19.1, SHANK3, TRIM72, TCF21, RGS12, FBXL17, PPM1K, MUCL3, TRMT9B, KRT15, IRAK1BP1, NRN1, DHX33, U2AF1L4, OR7C1, FUT2

Transcription factor: SALL4 (spalt like transcription factor 4)
